Kabuki Syndrome 2
Rattus norvegicus, Rat Genome Database disease ontology annotations

Identifier: DOID:9007875
Synonyms: KABUK2; KABUKI SYNDROME - KDM6A; KDM6A-RELATED CONDITION
Parent terms: is a Kabuki syndrome
Evidence codes: ISO sequence orthology

Genes annotated directly (1):
- Kdm6a (lysine demethylase 6A): ISO from OMIM; ISO from ClinVar PMID:11261516
